axonogenesis
Danio rerio, ZFIN single-gene phenotypes, by affected structure or process

De novo generation of a long process of a neuron, including the terminal branched region. Refers to the morphogenesis or creation of shape or form of the developing axon, which carries efferent (outgoing) action potentials from the cell body towards target cells.

Identifier: GO:0007409
Synonyms: axon morphogenesis; neuron long process generation
Parent terms: is a neuron projection morphogenesis; part of cell morphogenesis involved in neuron differentiation; part of axon development
Child terms with annotated genes: axon guidance (140); axon target recognition (2); central nervous system neuron axonogenesis (20); collateral sprouting (8); axon extension (42); peripheral nervous system neuron axonogenesis (6); axonogenesis involved in innervation (4)
Aspect: biological process

Genes whose perturbation gives this phenotype (27):
- scn1bb (sodium channel, voltage-gated, type I, beta b): (increased occurrence) ml2Tg + MO1-scn1bb ZDB-PUB-081121-25
- trip4 (thyroid hormone receptor interactor 4): (disrupted) WT + MO1-trip4 ZDB-PUB-160301-4; (disrupted) WT + MO2-trip4 ZDB-PUB-160301-4
- chodl (chondrolectin): (disrupted) chodl<ue105/ue105>; ml2Tg ZDB-PUB-191031-13
- lama1 (laminin subunit alpha 1): (neotenous growth) lama1<uw1/uw1>; zy8Tg ZDB-PUB-080306-12
- neurog1 (neurogenin 1): (disrupted) neurog1<hi1059Tg/hi1059Tg>; sb1Tg ZDB-PUB-111019-15
- exosc8 (exosome component 8): (disrupted) rw0Tg + MO2-exosc8 ZDB-PUB-160520-7
- dagla (diacylglycerol lipase, alpha): (disrupted) WT + MO1-dagla ZDB-PUB-160915-7
- srrm4 (serine/arginine repetitive matrix 4): (disrupted) zf154Tg + MO1-srrm4 + MO4-tp53 ZDB-PUB-090914-41
- col6a4b: (disrupted) WT + MO1-col6a4b ZDB-PUB-150913-3
- cntn2 (contactin 2): (neotenous growth) zy8Tg + MO1-cntn2 ZDB-PUB-080306-12
- gli2b (GLI family zinc finger 2b): (disrupted) WT + MO1-gli2b ZDB-PUB-071210-37
- slc33a1 (solute carrier family 33 member 1): (disrupted) WT + MO1-slc33a1 ZDB-PUB-081217-21
- appb (amyloid beta precursor protein b): (disrupted) WT + MO3-appb ZDB-PUB-120503-12
- exosc3 (exosome component 3): (disrupted) rw0Tg + MO1-exosc3 ZDB-PUB-160520-7
- pitpnaa (phosphatidylinositol transfer protein, alpha a): (disrupted) WT + MO1-pitpnaa ZDB-PUB-051031-14
- chp1 (calcineurin like EF-hand protein 1): (disrupted) ml2Tg + MO1-chp1 ZDB-PUB-180131-3
- dusp26 (dual specificity phosphatase 26): (disrupted) rw0Tg + MO1-dusp26 ZDB-PUB-170714-11
- col6a2 (collagen, type VI, alpha 2): (disrupted) WT + MO1-col6a2 ZDB-PUB-150913-3
- chd7 (chromodomain helicase DNA binding protein 7): (disrupted) AB + MO1-chd7 ZDB-PUB-120301-9
- bdnf (brain derived neurotrophic factor): (disrupted) mde4Tg + MO1-bdnf (AB) ZDB-PUB-200518-14
- ascc1 (activating signal cointegrator 1 complex subunit 1): (disrupted) WT + MO2-ascc1 ZDB-PUB-160301-4; (disrupted) WT + MO1-ascc1 ZDB-PUB-160301-4
- rbm7 (RNA binding motif protein 7): (disrupted) rw0Tg + MO1-rbm7 ZDB-PUB-160520-7
- washc5 (WASH complex subunit 5): (disrupted) WT + MO1-washc5 ZDB-PUB-061227-37
- smn1 (survival of motor neuron 1, telomeric): (disrupted) WT + MO1-smn1 ZDB-PUB-080429-13; (disrupted) ml2Tg + MO1-smn1 ZDB-PUB-131024-16
- col6a4a (collagen, type VI, alpha 4a): (disrupted) WT + MO1-col6a4a ZDB-PUB-150913-3
- olfm1a (olfactomedin 1a): (disrupted) WT + MO1-olfm1a ZDB-PUB-080801-19
- myf6 (myogenic factor 6): (disrupted) WT + MO4-myf6 ZDB-PUB-080306-21; (disrupted) WT + MO2-myf6 + MO3-myf6 ZDB-PUB-080306-21; (disrupted) WT + MO3-myf6 ZDB-PUB-080306-21

Further genes annotated to more specific terms (185):
olfm2a, top2b, ist1, ap1s1, bln, emx3, cln3, adcy8, unm_tc38, ccdc80l1, ccsapb, spast, nkx2.2a, cdh11, lamc1, cpsf1, dzip1, loe, fuzz, smo, cxcl12b, boj, robo2, ahi1, alcamb,
vegfc, scrib, st8sia2, glrx2, cyfip2, ndr2, sema5a, gars1, unm_ty31y, hnrnpr, mecp2, atl1, grna, pink1, unm_ty6z, fgf8a, als2b, kof, trarg1a, plod3, prdm14, fmr1, cdh2, dcc, islr2,
tppp2, unm_tm43, tcf7l1b, anos1a, plxna3, unm_tv59z, gli2a, mmp2, boc, nos1, ptprfb, tard, cxcr4b, wnt11, mapk3, tardbpb, col6a3, col19a1, tenm4, col4a5, notum2, apc, walk, unm_tm46z, brd,
beyo, asah1b, gna, ncam1a, unm_ty77z, mfn2, musk, chrna1, lamb1a, dhv, unm_tm147z, gas7a, rgd, fezf2, woe, kif15, atoh7, unm_p32cqeg, rtn4r, rtn4a, mir125b-1, pax2a, mkn, slbp, mich,
brek, esa, ntn1a, mmp14a, kif22, shir, rtn4b, slc35b2, pigk, late, sema3d, shha, med12, mycbp2, exa, kifbp, aldh1a2, isl1a, ddl, cxcl12a, sema3aa, bluk, robo3, cdh4, tps,
lpin1a, ache, unm_tj256, gmds, ppp4ca, ttn.2, spg11, rb1, vangl2, gle1, gli1, katna1, agrn, flt4, tbx6, unm_tc265y, cnr1, ext2, fam53b, fbxo5, tmem41b, lhx2b, ncam1b, kctd13, fus,
tot, fzd3a, fgf19, miss, mapk8ip3, extl3, slc17a6b, coro1a, disp1, rgs4, foxd1, nrp1a, ptch2, unm_tk48z, mib1, tmem59l, unm_tv56, dpysl3, gdf6a, kif5aa, tpp1, ptprfa, dla, tncb, notch1a,
clew, ntn1b, unm_tm276y, mio, dpysl2b, capn1a, zfyve26, unm_tw3z, tlcd3ba, unm_tp32
